# Abnormal humeral metaphysis morphology

Organism: Homo sapiens
Source: Human Phenotype Ontology gene annotations

Genes with this phenotype in their diseases (1):
- TRPV4 (transient receptor potential cation channel subfamily V member 4): Spondylometaphyseal dysplasia, Kozlowski type (ORPHA:93314, occasional)

Further genes annotated to more specific terms (4):
GNPNAT1 GNAS STX16 EZH2

Identifier: HP:0003907
Synonyms: Abnormality of the humeral metaphyses; Abnormality of the wide portion of the long bone in upper arm
Parent terms: is a Abnormal upper limb metaphysis morphology; is a Abnormal humerus morphology
Child terms with annotated genes: Cortical subperiosteal resorption of humeral metaphyses (2); Flared humeral metaphysis (2); Humeral metaphyseal irregularity (1)
